Organism: Homo sapiens
Source: GTRD 20.06 (part 5 of 9)
Method: at least one ChIP-seq meta-cluster of the factor in the promoter, -1000 to +100 bp from the transcription start site

Bound genes, continued:
MYOM2, FBXO31, CLDN16, CRIP2, RAD23B, CCDC137P2, ZNF783, EXOSC7, CALCOCO1, PLA2G2D, RSL24D1, APOC4, HTR3A, SLC26A4, AC009570.1, AC092953.2, AC015813.1, GALNT11, SLC25A40, MIR3928, TPTE2P3, POLR2G, ZNF655, SAC3D1, ENSG00000278986,
SFXN1, DMAC2, SENCR, NR1H2, MEIS1, NUDT2, ENSG00000270562, LEP, ENSG00000227702, NEUID, ENSG00000255641, RN7SL260P, ENSG00000270433, CMPK2, DRC2, GET1, TPD52L2, TMEM237, MIR132, AP1S3, DLX2-DT, EIF3D, AL031587.4, LOC100288637, ENSG00000248184,
ENSG00000273784, DEPDC7, MRPL58, NOL8, VWA1, CDK6-AS1, KCNQ2, ART1, DYM, ENSG00000237298, RN7SL241P, ENSG00000233975, DNM2, ATG9A, ENSG00000233038, IFI16, SCAMP1-AS1, ENSG00000259867, TRIOBP, CAMKV, GJA5, AL137024.1, SUFU, RPSAP43, ENSG00000258476,
GASK1B-AS1, ADGRA3, TCHP, LDLRAD4-AS3, SERGEF, ERCC2, ENSG00000226853, RPL37P5, KCNMB2, ENSG00000246250, RAF1, HAS2-AS1, CCN2, GLIS2-AS1, OIP5, ENSG00000226242, CDC42EP2, ENSG00000236456, ENSG00000240774, KRTAP9-2, UBL4A, ZYX, LAMTOR1, ENSG00000263917, ENSG00000272752,
FAM89B, ITIH1, VDR, TWSG1-DT, RNU6-798P, TAC4, MAST1, ENSG00000250913, TRAPPC8, ENSG00000235316, C5orf22, PIK3R5, KLHL6, AC112512.1, VEZT, INPP5A, PQBP1, LIN7B, ENSG00000251368, ENSG00000283590, ARPC1B, KRT18P64, AC005008.2, AC010719.1, MIR1289-1,
DDX24, COA5, ENSG00000251301, ENSG00000260729, RB1-DT, S100Z, CRCP, PTRH2, TUBE1, RBM8A, TRIM32, MACF1, GINS2, NRAV, SOWAHD, AC074194.1, RAB1B, ZBTB41, PARAIL, LOC101927687, LRRC32, RGS22, TLE6, AC016717.2, LINC02331,
RPAP3, POLR3G, TMEM255B, LINC01356, TM4SF4, RITA1, XPO4, NEAT1, AC004817.3, POLR2B, ARHGAP17, ENSG00000251288, AC006947.1, MARCO, MIEF1, PDCD1, CHAF1B, SNORD100, GRWD1, TRPM2, NHLRC2, ZNF319, AC119396.1, RECK, ENSG00000270177,
ENSG00000254294, PTHLH, LINC01397, OTOAP1, ECM2, ENSG00000243494, HIPK1-AS1, DNAJC5B, AC134508.1, LINC01736, LSM5, LAPTM4A, CCT3, PSMD6, RP1, IGSF6, ENSG00000217786, ARL4D, AC117490.2, PRANCR, ENSG00000280104, NECAP2, ENSG00000250770, IAH1, FOLH1,
AC093599.1, RNU6-229P, MSANTD3, RPS4XP12, KMT2A, LOC105375759, ACTR3, F10, SYNPO2, ENSG00000235079, TIGD4, LAT2, LAMC3, AL390961.2, MRPS25, C1QTNF7-AS1, PSAP, PYGO1, LIN7C, UGGT1, SON, RNU6-63P, CD53, RNU6-82P, ZNF252P-AS1,
NPM3, STRA6, CCDC6, MIR6825, GMPS, RNU6-2, ENSG00000250910, AL358334.3, PFKFB3-AS1, ENSG00000211643, COA1, AC106820.4, AC084036.1, MIR4703, CSE1L-DT, AC008734.2, PPCS, ENSG00000256044, RPL21P50, TEX12, SGMS2, UXS1, RPS5, CPEB2, N4BP2,
TRRAP, PCMTD2, FGF9, WDR87, TMEM184B, FAM221A, GFM2, VGLL4, AC005307.1, CALHM1, GRM7, LINC01276, ENSG00000272562, MEP1A, ENSG00000235494, DAAM2-AS1, RAB38, GPATCH8, PTOV1-AS1, SLC37A1, DUSP14, IMMP1L, ENSG00000258404, GMDS-DT, APPL2,
COX7A2L, AC107884.2, FAAP20, XPNPEP1, PJA2, EIF1AY, CCL26, ABCC1, POM121L2, STIM1, PEA15, P4HA2, ZC3H3, PRR12, AC012065.1, MRPL33, FBXL2, EEF1A1, RPS27AP1, AL590235.1, CYTH2, DICER1-AS1, DUS2, EIF3E, KDM5A,
CAT, ENSG00000280105, MTRES1, ENSG00000259375, KCNK1, GSDMC, ENSG00000224082, ENSG00000279243, MT-ND3, FAM53B, ENSG00000204188, CD44-DT, TROAP, SLC30A9, AL121790.1, MAPRE1, PRRC2B, CNST, RN7SKP160, IGSF1, BTG1, CDH5, ENSG00000257720, L3MBTL2, ROPN1L,
RNA5SP196, H1-0, LOC124906013, MINDY3, RDH13, TMCO6, RN7SL310P, CD244, BLMH, ENSG00000274691, CDK14, TDRD12, TBCK, SLC28A2, AL353801.3, ENSG00000248564, ENSG00000283208, MIAT, JPH2, AGBL5, ENSG00000278041, LOC388282, ARB2A, IPO13, APMAP,
OR14L1, DOHH, NUP160, LOC124903398, ZRANB2, PRXL2C, CDC25A, RN7SL684P, PRAC2, WHRN, SOCS5, ZFHX3-AS1, IL18R1, ETS1, ARMC8, IARS1, RNU6-486P, P3H3, IFNAR2, CDCA7L, ISLR2, APOBEC3F, TRMT10C, KCNIP2, NCK1-DT,
ANKDD1B, STEAP4, AC127459.1, ENSG00000278982, EARS2, LINC00652, ENSG00000223935, LOC124900916, PSMC3IP, S100A13, ENSG00000259348, RGS20, TMED8, ZFP36, RPL37P19, RNPEPL1, NNT, AC093620.1, CLDN2, NET1, AC092171.4, AC105429.1, APOOL, SNORA20, ZNF511,
LINC01402, MLXIPL, B4GAT1, ENSG00000269307, RABL3, ENSG00000278998, ENSG00000233396, SLC2A1, ENSG00000279029, IGHV4-59, ENSG00000249407, TIPRL, LDLRAD2, ENSG00000279040, S100A8, BUD13, ENSG00000238058, ENSG00000273137, SCARA5, TUBAP14, TMEM250, ZBTB34, HLA-DRA, CSTF2T, RADIL,
AL136181.1, TRAPPC6B, NLN, FDPSP8, CYP3A5, ZNF17, TTC1, RPL37AP3, ENSG00000249307, DNAJB13, AL513165.1, CRAT, ZNF395, ENO3, SNRNP40, EPM2A-DT, KCNE2, ENSG00000254678, AC026124.2, ASIC1, GDI1, ITPR1-DT, ITGB2-AS1, ENSG00000267376, ENSG00000275945,
RPL23AP21, RELL2, NIPSNAP3A, TARID, CD96, ENSG00000259826, TRIM74, SREBF1, ENSG00000260213, LINC01359, ENSG00000281571, MTND5P28, CEP128, TDO2, AK6P2, OR4C45, ASTN2, TEX14, LOC100507562, PPM1K, TGFBI, SNORA17A, LENG8, SRSF10, ZFAND2A-DT,
WNK1, DYNC2H1, NARS2, PPRC1, AP005131.2, ANKRD54, TXK, ENSG00000271269, RN7SL736P, ZNF652, SNCA, ATP5F1B, TMCO4, ENSG00000281282, THBS4, ENSG00000253257, GBP2, AC103858.2, AC006157.1, AC104695.4, UBAP2L, RNU6-10P, ENSG00000248235, PALS2, INTS14,
ANKRD37, DHX9, AL356488.2, AC091045.1, AC009686.1, LINC02579, ALS2CL, AAK1, RN7SL26P, PIEZO1, PTPN12, ZNF584, AC005154.4, SOX6, GLTP, EIF1, DLL4, ENSG00000228589, SEMA6B, OR7E85BP, ENSG00000136315, OTX1, ENSG00000228711, PSME3IP1, VBP1,
NDUFC2, RPL7P25, RNF103, NRAS, AC106739.1, AMPD3, KIAA1328, EIF2B4, PKLR, GIT2, AL356414.1, LINC00871, AL355310.1, DEFB132, ABCG1, ENSG00000225760, VWC2L, PRDM10-DT, CENPF, PRPF39-DT, ENSG00000267278, LINC03099, ENSG00000280347, FLJ42393, GK,
BNIP3P3, WASL, LINC03143, FAM187B, RNU6-269P, LOC124902629, ZBED11, MAP4K3-DT, SP2, COX7A2, CDCA5, BMAL2, FGF6, ENSG00000243501, SEC1P, C1GALT1, HMGCS2, PLEKHG7, ILF3, Z95331.1, RBM26, SUSD5, ENSG00000262587, ATP8B2, DENND5A,
PHETA1, UCK1, ENSG00000227376, GFI1B, TEX261, ABLIM3, LGALS3, H2AC16, CCDC157, MSANTD2-AS1, AL031716.1, LINC03064, DPEP2, CBL, GPR19, ENSG00000196605, SRRM3, SRPX2, PRO1804, SNAPC5P1, SLC35E1, SNORA16A, AP1B1, AL157904.1, STAT3,
GIMAP2, LOLI1, LMNB1, QPCTL, SEC23B, ENSG00000258690, PAK1IP1, RPL17P30, CD84, HTR3D, ENSG00000279488, HPN, ENSG00000244573, CNNM2, CEP295, ENSG00000233203, MISO1, LINC01235, CCNI, AC027277.2, AC008760.2, AC091979.2, LOC102723834, ENSG00000255232, TRO,
LOC100420325, LOC100420127, AFF4, SEMA4A, DCTPP1, ENSG00000234262, SPIN2B, BLOC1S1, RNU6-782P, IRF8, NHP2, C1orf21-DT, ENSG00000236953, STYK1, AC005332.7, WRN, TSPYL4, RASGEF1C, ENSG00000268758, ETAA1, WDR73, ADAM1B, LOC105371296, MIR3912, TTLL1,
RAD23A, TMOD4, LINC02507, MON1B, HSPA6, FUT8, RPSAP52, ENSG00000177418, DDX28, MRPS34, TST, F2, AC025154.1, ENSG00000265799, LINC01703, ENSG00000218180, ENSG00000255104, FAM169BP, RNASE13, MT-TT, LAMC2, DENR, MYLK3, LAMP2, BUB3,
BTNL8, MPHOSPH9, ADCY4, SNORD93, GDF9, DR1, RTCA, NEDD8, SLC38A11, AC018558.3, PMPCB, ZCCHC7, ENSG00000279609, PEG10, MYL12-AS1, RAPGEF4-AS1, ARLN, ANKRD12, GXYLT2, SCARB2, ZNF467, DNAH2, MRPL16, SLC17A3, RN7SL698P,
ENSG00000223503, ENSG00000225063, TPST2, RNASE11, ENSG00000250244, AC117394.2, PGK1, APBB3, ORC6, PRKD3, KLHL27, RNU6-12P, CSHL1, FALEC, GAR1-DT, AC012485.1, ENSG00000264958, PARP16, ARHGAP19-SLIT1, HMGN2P22, AC068389.1, ENSG00000232698, LOC124900792, COL4A6, BTG3-AS1,
ENSG00000271086, RASSF8, ESS2, MEX3C, MED8, ENSG00000235060, AL118505.1, SPCS3-AS1, RNA5SP150, CHN2, GTF3C6, AL049775.3, HSPBAP1, SPDL1, ENSG00000268163, CKAP2, CERCAM, BTG2-DT, ENSG00000227195, ANKZF1, PAPOLA, ENSG00000227440, ENSG00000259943, AC105020.6, FAM241B,
SGPP2, YWHAH, MIR5190, ANKRD11-AS2, PNPLA7, AL049536.1, LOC100506235, ZNF837, ENSG00000177337, GNL1, FYN, GRIA3, KCNJ2-AS1, RNU6-651P, AC009148.1, PLSCR5-AS1, AC127502.2, SLC6A12, CFAP300, RN7SL261P, AL118558.3, MBL2, RPS3AP55, RPL23AP5, C2orf72,
CBX1, PAFAH2, ELK3, C11orf24, SIRAL1, ENSG00000279235, RANGAP1, ENSG00000115239, DIXDC1, FOCAD-AS1, MIR1228, ENSG00000256825, CATSPERT, COL1A1, LANCL2, RNU1-91P, AC104123.1, ZNF419, ZNF146, TUBB8P1, TRIM3, MTCYBP20, MT-TW, MLF1-DT, INO80,
ENSG00000261295, PRG4, TBC1D2, PRKRIP1, AC079174.1, CDC40, MRPS27, ZNF14, ENSG00000280022, LOC105369911, CHAC2, DDX3X, NFU1, SLC30A6-DT, RPS17P6, ENSG00000269921, ANKLE2, AC104036.1, RNF157, LINC01634, MFSD11, MED17, CDK5R1, SLC35A1, TPM1,
MED13, ENSG00000237729, PSMD8P1, DOCK10, AC243585.2, DELEC1, ENSG00000280603, NPB, RNU6-692P, AC008764.6, FRMD8, EMB, ENSG00000243243, C20orf141, MNT, KXD1, MAPK14, AC133550.3, RN7SKP116, MPZL3, RIPOR2, ZNF311, TM4SF19, ENSG00000278971, KCNK18,
NFYA, ENSG00000215790, ENSG00000257402, PFDN4, ENSG00000260209, TRIT1, TMEM167B-DT, STOML1, SMCR5, CBFA2T3, RN7SKP142, ENSG00000228360, MOGS, LINC02472, SCAND1, ENSG00000266891, NDUFB3, NKAP, TESPA1, CENPS, RNU6-882P, CYRIA, KPNA5, FCAMR, Z97205.2,
CCDC187, NAGPA-AS1, TEN1-CDK3, CEP162, ENSG00000259498, ENSG00000275054, LYPLAL1, ENSG00000261147, ENSG00000278951, MINCR, MAPRE2, SDHAF1, SFT2D2, ENSG00000258623, ENSG00000273004, AAMP, AC132872.2, MPHOSPH6, AL358292.1, RNU6-1236P, SERPINA7, RENBP, C6orf136, SIPA1, KLF14,
ENSG00000252238, NUDT8, GNE, ZNF182, GHDC, ZNF8-ERVK3-1, RNU1-108P, UTP4, RPGR, LOC105369147, ENSG00000260818, ADGRE1, DNPEP, GIPC2, SEC31B, METTL3, SIGLEC12, MMUT, SS18, LOC100505774, SPPL2B, FGD5, NEDD8-MDP1, ESR1, SPARCL1,
EPHA3, CHRNA5, ENSG00000253217, KRTAP5-7, AP001429.1, ZNF302, GTPBP2, ENSG00000271919, KDM4A, ENSG00000262759, STXBP5-AS1, RANBP17, ENSG00000268784, SRSF8, DBF4B, MIR4502, CHDH, ENSG00000260057, LACC1, TMEM121, TRIM6, MRPL12, GCNA, PCNX2, SAYSD1,
ENSG00000257137, MIR6895, ENSG00000229036, AC090115.1, SP110, CEACAM19, IFT74-AS1, PRECSIT, DPP8, TIGD1, YJU2B, TUBB6, R3HDML, LINC02722, MTMR7, NCR3LG1, SSX2IP, LINC03015, TRIM7, RN7SL622P, CHTOP, SLC49A3, ENSG00000237797, NEBL, ENSG00000206145,
LINC02955, BMS1P1, ENSG00000257666, TTLL3, ENSG00000232104, RIOK3, H2AC4, HCLS1, FBXW10B, GYG1P1, ENSG00000234352, MTCO1P40, ARL14EPL, RSBN1L, FADS3, RPL36AP35, EFEMP2, PSMD14-DT, ENSG00000250740, KRIT1, ENSG00000260382, ASPM, ALDH1B1, SENP1, TMEM132A,
AC007780.1, STX6, CHST15, MIR624, LINC02843, ELFN2, ZNF692, ENSG00000260735, RUNX1T1, ENSG00000227248, H3-4, PACRG-AS1, NLRC5, ID2-AS1, STX18-AS1, IGF2BP2, LOC124900436, MAVS, ENSG00000238139, ENSG00000228288, AP003680.1, RPLP0P2, ENSG00000255992, SMAD5-AS1, CLN8-AS1,
TLCD2, ODF2, SPTAN1, GABRP, ENSG00000182621, ENSG00000268518, LUCAT1, SMARCB1, ENSG00000280167, WNT2B, LCN2, INTS7, PIKFYVE, AC090844.2, AC000035.1, GAS2, PIGK, ENSG00000257954, GINS4, IGLV3-21, MIR466, MIR3646, PRRX1, C1S, ENSG00000256035,
OR10V2P, ACTG1P25, SPATA3, ZNF540, RAD21L1, JTB, RNA5SP470, ZHX2, FUS, ENSG00000254860, PGGHG, ENSG00000267188, RPL12P3, LINC01229, SLC27A4, LINC01770, TOMM22P6, TMEM160, KHDC1-AS1, LOC100420930, PSMC5, ENSG00000224157, CRTC2, ENSG00000279227, ATP6V1C1,
LARP1BP3, FBXW7, GNAZ, CHD9, AC012313.9, PRMT5-DT, AC008592.2, ENSG00000264057, COPE, ENSG00000278334, NDUFB5, AC145285.6, ENSG00000234494, RN7SL167P, TXNDC17, ZNF169, GLS, MFAP1, ENSG00000259418, RPL18, PRH1, ENSG00000277108, SOX9-AS1, AC073508.3, IGHV3-72,
ENSG00000237054, ERGIC2, AC008667.4, NQO1-DT, AP001972.4, LAMTOR5-AS1, HIRIP3, ARL8B, VPS39, VWA8-AS1, PLAC9, ENSG00000258810, SNORA24B, ENSG00000278206, COL16A1, AC107308.1, PDS5B, SUCLG1, RBM33-DT, MRPS18A, MRPL55, NIFK-AS1, RPL7P17, LOC124904411, TOM1L1,
RNU7-176P, GRM1, MT-TF, EXOC6B, PPA1, VPS4B, FTO, ENSG00000229715, LUADT1, TRBJ1-5, MPRIP, LIAS, LOC124900558, TADA1, GHET1, TYW5, THAP9-AS1, ENSG00000224944, IGHD3-16, WDR38, PRTFDC1, SLC12A4, BFSP2-AS1, AC119403.1, AC135178.4,
NMNAT3, MIR153-1, CFAP69P1, RIC1, SNN, ZNF430, ENSG00000281808, ENSG00000214297, ITGB1BP2, ZDHHC7, AL139412.1, CWF19L1, KRT8P3, VPS29, EPHA5-AS1, ARC, PLAAT4, TIPE3, GH1, SLC7A5, RPS27P26, EEF2KMT, LSM7, MIR6077, EGFL7,
CENPC, FASTKD3, PMS2P3, AC100861.2, EIF4G3, NCAPG2, IGHV3-57, SACM1L, KRAS, PITPNM2-AS1, BMP7, GPRC5B, ENSG00000242735, MIR574, RPL13AP17, ENSG00000258605, RTP3, MYCBPAP, MALT1-AS1, RTEL1-TNFRSF6B, LOC101928014, ANKRD16, TBC1D10B, CENPS-CORT, LINC00940,
SLC22A12, UTP14A, ENSG00000186184, RNU6-364P, CDK8, DDX21, CAAP1, LINC02576, ENSG00000250330, KIAA0319L, ENSG00000270623, LINC02218, ENSG00000224565, ITLN2, GPR37, TCN1, CCDC50, LRP1B, ENSG00000280426, MIR155HG, MT-TG, SLC8A1, MIR1976, LNCOC1, TAF7L,
ALDH9A1, TFF1, ENSG00000271500, SLC25A42, ZNF644, SNX31, DIS3L, ENSG00000236555, RNU6-792P, FAM161B, AL139099.4, ZBTB48, LOC124900423, MAPKAPK2, AP005264.4, LOC102724637, BROX, CD37, HTR1A, HCRTR2, ZBTB10, ENSG00000273297, RN7SL301P, ATP6V0C, LINC01293,
UBE4A, SLC39A6, MIR3163, AC092720.1, ETNPPL, LOC730098, RNA5SP96, ENSG00000257341, TXNRD1, RNU6-1209P, AP002439.1, VAMP1, AC068985.1, ABCB8, EPPIN, SNAP91, TTR, MIR199B, ENSG00000252211, SEC22C, TRAJ26, TRPC1, RPL13P, MIR3190, PPP6R2,
ENSG00000278972, ENSG00000248539, ENSG00000253401, ITGA9, RPS27L, AC015802.4, PAK3, ENSG00000282995, OPTN, ENSG00000256464, ENSG00000264630, GAPDH, SYNJ2BP, ELL, SPECC1-DT, PSMG3-AS1, SSBP3, STIP1, THNSL1, KLK11, RLF, CFAP70, LOC101928708, UQCR10, MACC1-OT1,
FCN1, FLVCR1-DT, ENSG00000234680, LINC02932, GPR17, LOC107986768, NRXN1, MDFIC, C11orf98, FGF10, Z68871.1, ENSG00000235513, MAGED2, AADAT, DNAAF19, VRK1, APLP2, LINC02731, TSPAN8, ENSG00000265262, NASP, ASAH1, DPH6, LINC02594, LINC00355,
AL450267.1, PET117, LINC02652, CENPU, AL139349.1, ENSG00000234340, PTPRF, ENSG00000236244, AC113133.1, RNFT1, ENSG00000236107, ENSG00000250488, PNKD, PUM1, LOC105371240, NCOA7, IRX6, ENSG00000177738, CCDC102A, GLUD1, RALY, LOC124900305, AL606519.1, RPS17P15, RPL5P9,
USP10, LOC124900562, SCAND3, RGS19, SPMIP10, PRMT2IP, C1orf74, TNFRSF8, ELP5, LOC100419293, SCN8A, URAD, AP000355.1, SLC43A1, ELOVL5, ZNF786, NQO2-AS1, BMPR1B, PLK2, LOC105371279, TSPAN14, PKN3, UBE2G1, ARID4A, KIF18B,
AC005740.4, MAP1A, MAF1, RNU4-83P, AC019254.2, AP003119.1, RPSAP60, GTSF1, ZFP2, RPSAP27, TRBV27, ITPK1, C5orf24, SLC35B1, PASK, SHOC2, RNU6-756P, KRTAP5-AS1, HOXA10, PRTN3, CDR2L, UQCC3, RB1CC1, SAMD3, MIR200CHG,
ENSG00000219993, TRNP1, AL133330.1, ENSG00000253712, CERS6, UBE3A, STX16, ANAPC11, ENSG00000233613, TTC32, LOC100419016, AC023137.1, ZBTB9, SEC23A, LINC01260, METTL1, CSRNP1, BICRA-AS2, ENSG00000268133, ENSG00000236591, MIR4754, HORMAD1, PPIAP76, BDKRB1, YWHAG,
PAX6, ENSG00000278104, SLC7A13, EPHA2, GSK3A, SLC35B3, KLHL3, MRGPRX3, RNU6-1306P, AP001437.1, ZNF592, GAN, ENSG00000243022, ENSG00000276470, MARCHF5, AC018926.2, ANKRD40CL, RTEL1, NOC3L, CD163, CENPN, DACT2, H4C12, ENSG00000255513, PLCH1,
CILK1, FAM199X, ITGA3, NUBP2, ZSCAN29, LYRM1, DNAI1, TMED10, RPIA, LCA5, ATIC, AFG3L1P, IGHVII-65-1, GPRC5A, FKRP, ENSG00000266824, THUMPD3, AL021391.1, MMRN2, PPP1CA, GTF2A1, ST7-AS1, NUMA1, CADM1, Z82244.2,
SMYD5, ENSG00000231480, CDHR4, SSPN-AS1, STK33, AL138762.1, RPP40, ENSG00000280422, IMPACT, ENSG00000226965, PIK3AP1, SAA4, CTNNBIP1, ALKBH1, ROSSALIND, PNPT1, MATR3, LINC01549, AL031670.1, FAM230J, ABAT, ADGRF3, ADO, MAP2K5-DT, ENSG00000224916,
ZC3H12B, CLTC, RAB3IL1, UGT2A3P7, KRT75, VIL1, TUBB, WDR53, PUM2, SHF, ENSG00000279672, ENSG00000234177, CBX6, KCNJ11, LINC02609, FAM24B, MIR101-2, SERPINA12, KHK, CENPT, ABCC11, ENSG00000244382, BPGM, ZC3H14, ENSG00000272384,
ANK2-AS1, RN7SL471P, DGKZ, PRKCQ-AS1, ENSG00000250362, OR5B21, GORAB-AS1, RNU6-1003P, AP003086.2, LOC102546299, SYAP1, CIAO3, SNTB1-AS2, HSBP1, ENSG00000259238, DDAH1, MIR188, CHSY1, ENSG00000229068, DNAJC2, CTBP2, ENSG00000206976, UBQLN1-AS1, LINC02763, ENSG00000277718,
ACOD1, AC010983.1, LPAR1, KRTDAP, MYO1F, AC009095.1, PSMA6P3, AC090617.3, AFMID, NAV2-AS5, PCGF3, ERI1, ENSG00000279892, ENSG00000270136, SNORD121B, HAS2, PFN1, SULT6B1, KRCC1, ENSG00000227379, AC060809.1, TRAPPC6A, EMC1, HACD4, SNHG28,
TMSB10, PIWIL3, SLC22A7, HBM, RPS15AP26, SMAD2, KCNRG, KATNBL1P1, PREB, ENSG00000279815, RNA5SP176, AKR1B10, ENSG00000216740, HACD3, ENSG00000281655, LINC01143, PDK1P1, ENSG00000234758, AJUBA, RPL7AP74, COL12A1, STAT1, PIN4, CISTR, AC022211.3,
ZFR, MAP6D1, DOK2, ORC2, LINC02223, RAB11FIP3, SHLD3, PLEKHG3, CRYBB2P1, LZTS2, TM6SF1, ENSG00000275871, SPATA24, ENSG00000223458, MMAB, RNU6-316P, MIATNB, KCNA7, LOC101926956, CDK17, RAB44, TIAM2, ENSG00000275944, ENSG00000258790, AC009812.1,
GPATCH2, FHIP1A, ARHGAP44, RPL9P14, AP005121.1, TSSC2, MIR7-3HG, MUC4, PTBP2, SBSN, ZNF396, ENSG00000220139, ENSG00000279344, CDK16, TRIB1, ZNF486, TOLLIP-DT, ENSG00000233058, RPS20, FHDC1, NEURL3, IMPA2, RNY4P27, ENSG00000254692, DPH5-DT,
AC005920.3, LINC00539, GIPC1, SRD5A1, ENSG00000259712, KRT18P37, BCL3, MS4A14, ENSG00000236646, IMMP2L, ZP1, LINC01149, EPM2AIP1, CEP97, FITM1, AC010654.1, RALGDS, CYTL1, RNVU1-31, ENSG00000256407, IKBKE, AC017104.1, DOCK11, ZSCAN21, ENSG00000230400,
SKA3, NDUFA13, PIK3C2B, ZSWIM5, ENSG00000245694, ENSG00000267557, MIR3187, RNU7-169P, AL606468.1, PCDHGB3, AL021707.3, SNX9, AC026471.4, PEX11G, RN7SL134P, EXD2, ZBTB3, VDAC1, AC145124.1, ALDH5A1, GPT2, CPNE9, ENSG00000224412, REEP2, GNG2,
AC135050.5, KRT7, ACTL7A, SP3, GPR141, WWC1, ITPA, ENSG00000254584, MIR3166, SAMM50, KHSRPP1, TACR2, ENTPD7, ENSG00000260282, RPL23A, AKT3, MTRR, ENSG00000279799, CDK13, NDC80, MIMS1, AC093627.3, NDST2, RASSF5, LINC02518,
ENSG00000232701, AGTR2, SLFN11, LARP1BP2, STUB1, HPSE, AC037459.2, RN7SL394P, CDH18, AC012508.2, ICE2, SPACA6, AC010737.1, ADPGK, AC084346.1, ENSG00000233830, CLNK, TRPM7, MIR3165, MYCNOS, AL589923.1, AC016257.1, RPS15AP29, ENSG00000204709, EPS8,
ENSG00000240050, CRYBA4, DDX50, LINC01758, LOC124900481, LOC101927164, PSME2P4, APBB1IP, ENSG00000225728, POLE, ENSG00000283549, CDK4, FBXL6, NDUFA11, SNAI2, CCNA2, CEP78, ZC3H6, ENSG00000235497, RSRC1, BUD13-DT, VRK2, ZNF56P, MSRB1, ENSG00000251516,
SPP1, RAB17, AC034206.1, RESP18, MUTYH, CASP4, ENSG00000226954, AC004223.2, LOC124904498, ENSG00000188223, MIR563, ABCB11, MIR4669, MIMS2, CPNE5, ARL14EPP1, ADCY9, GRIFIN, TIMM8A, MB, AC009137.1, LINC02552, AL137856.1, MEG3, ENSG00000259953,
AC006460.1, S1PR4, NUP93, ENSG00000220804, KIF3B, LINC01864, AC060234.3, CHURC1-FNTB, AC091132.2, NTAN1, AC108752.1, MATK, RRM2, CREB3, ENSG00000214031, ENSG00000269473, PKNOX1, ENSG00000237234, ENSG00000213201, ENSG00000275689, LAMB2, SF3B3, VN1R71P, PARD6B, AC005042.2,
MCM6, NWD1, RN7SL198P, AGR2, TUBGCP5, SNAP29, STXBP2, LINC01278, HAS1, UBB, LINC00240, FST, NUDT21, MTCH2, NR1H3, ENSG00000243696, TMEM62, ATP10D, RN7SL635P, DNAJC4, ENSG00000273537, CCDC127, ENSG00000277469, SPAG5, ENSG00000239641,
YPEL5, SAMD4B, MRPS30, TNFRSF18, RNU5A-8P, RNU6-570P, MIR4429, RPL21P64, ARPC3, ENSG00000267179, ENSG00000263307, MAPK8IP3, TIMM13, INO80D, RNU6-795P, VTN, LOC101927450, LAP3, ALKBH3, MAST4, KIF5C, GARIN5B, ICAM2, DNAJC8, PABPC5,
AC008669.1, RNY3, ULK3, TRGV7, ENSG00000278773, ERMP1, GLRX5, LYN, SNORA14A, ENSG00000255469, CREBBP, C1orf53, HBP1, TLE5, ENSG00000253917, RPS2P6, AC091965.1, TMEM147, SHISA5, SHROOM2, ZNF606-AS1, LTBP2, IL2RG, PURG, NAALAD2,
FBXL19-AS1, LINC00862, VMO1, ENSG00000234282, QKI, MIR592, ENSG00000272172, RN7SL166P, PRCD, BCAR3, CARD14, FMN1, MYO5A, SERPINA11, PI3, MCM7, THAP3, AFAP1, ENSG00000263809, AC006141.1, AC008736.2, ENSG00000237674, FGR, IRAK3, FLAD1,
GLRX, GALNT9, NDUFV3, IRF9, RNA5SP82, ALDH7A1P2, ENSG00000258411, SLC26A1, MYB, ACTE1P, MGAM2, ENSG00000276229, ATXN7L3-AS1, RAB9A, AL645939.4, PACC1, LRRC75B, TSPAN6, RNU6-259P, ZC3H4, PLEKHB2, ENSG00000203804, YES1, GULP1, ENSG00000267360,
AL136221.1, GPSM2, ENSG00000114374, ENSG00000227813, CPNE3, B4GALT1-AS1, MNX1, MAGEF1, PTGIR, PANK3, LINC01508, QTRT2, ALDOA, XAF1, LINC03107, PATL1-DT, SURF6, RN7SL646P, ERICH3-AS1, CYSLTR1, POLR2J2-UPK3BL1, RNU6-1131P, LINC02542, U8, VAMP3,
SCG3, NEMP2, SPTLC2, LYSMD4, BTN2A1, ZFAT, TRPC4AP, ENSG00000244513, SLC4A7, PIP5KL1, C3orf38, KIF13B, PIEZO2, ZKSCAN2-DT, EIF3L, TNS2-AS1, LINC00607, ZZEF1, SYT15, EBF1, RCN3, SIDT2, NGEF, TWF2-DT, SIAE,
RBM20, PKNOX2, Vault, UBA3, LINC01931, ENSG00000281332, RNU6-112P, MIR3199-1, GAPDHP36, CZIB, ATP9B, AL031274.1, ATXN7, ENSG00000257319, MIR4727, CDC37L1, SLAMF9, SLC1A5, SLPI, ENSG00000224689, RPS9, LINC02377, LINC01998, ZNF823, CCL7,
SLC61A1, CSK, GPN1, CMPK1, EMC8, MIR670, LINC00885, APOC2, RTN2, ENSG00000280035, GSTZ1, HES4, ENSG00000181222, PHLDB2, SEMA4G, ENSG00000261711, EIF4H, CTBP1-DT, TRIL, SAFB, ENSG00000262962, INTS5, ENSG00000228175, SYNPO2L-AS1, ENSG00000243961,
PLRG1, ENSG00000267001, MPC2, ADAP2, L2HGDH, AP001208.1, PCDHB13, COL18A1-AS2, SH3PXD2A, ENSG00000259372, GCNT2P1, ZC3HAV1, SUV39H1, SPATS1, GPC5-AS1, TBCB, ATXN2, LRRC27, AC099811.4, DISC1, ENSG00000126861, ZNF317, ENSG00000250500, LINC03133, TIMM23,
ESRRA, RASA4, TRERF1, PAQR4, ACSF3, BSCL2, SPATA46, LXN, CETN2, EXD3, IPO9, NDUFS2, AL512274.1, SNX24, CNR1, ENSG00000145075, ENSG00000256100, TRABD, AC008494.3, ENSG00000252719, DACT3, GNL2, TCTN3, MAPRE3-AS1, LSM12,
MIR4458HG, SACK1A, SNORA5C, ZNF529, PDK4, ENSG00000251363, PARP15, MAP1LC3B2, RECQL, RNA5SP449, RPS8, AP001596.1, PCYT1A, ENSG00000255727, LOC124900229, ERMN, AC068594.1, ENSG00000255198, OXR1, SMIM28, ENSG00000205794, MFSD2B, AL355472.2, TAF7, LINC02554,
GTF2A1-AS1, AGPAT5, ITPRID2, MIR6753, ZNF232, NSMCE3, INA, ENSG00000280364, NOTCH1, UBTF, TNS4, KLRD1, JKAMP, ENSG00000279363, ARAF, SEPTIN7, FGF12, RNU4-59P, FOXP4, LGALS3BP, CBR4, FRAS1, PTGER2, CLU, AC072062.1,
RXFP3, LAGE3, LINC00703, KIAA0930, RNU4-75P, MYLIP, AC007405.3, EP300, HHIPL2, ENSG00000230658, ATP10A, LRRC9, RNU6-1060P, PALLD, TFAP2A, VTRNA1-2, CYLD, CLNS1A, SLC71A2, DNAJA3, HEATR3, RNU6-466P, BLOC1S5, IL20RB, ENSG00000258752,
PXK, BST1, SERPINE1, MX1, ALDOC, NUDT19P6, ABCC5-AS1, PSMB9, IFNAR1, ENSG00000262879, AL359878.1, ENSG00000223721, ITGB1-DT, SLC2A13, PIGX, LOC124900397, ERCC6L2-AS1, H1-10, AL139035.1, ENSG00000273179, ENSG00000229921, SLC36A4, WASHC5, PEF1, CLEC6A,
FAM217B, AL118522.1, TEX264, KPNA2P1, NCF1, MKNK2, KRTAP25-1, ENSG00000279075, DUSP26, AC008040.5, RN7SL141P, ENKD1, WWTR1-AS1, LOC107984851, OGA, SYTL3, DUSP22, C1QTNF9B, ZNF528, FAM88B, NR4A3, ENSG00000262772, MIDEAS, MICOS13, ASPN,
BRDT, RN7SKP144, B4GAT1-DT, GSPT2, ARNT, EML2-AS1, C16orf96, DAGLB, ENSG00000229827, AP001269.4, WDFY1, KCNK10, AC123768.2, RN7SL564P, AL627230.2, LINC02470, BPIFB2, ENSG00000230706, AC025271.3, ZNF470-DT, ENSG00000252011, ENSG00000248350, ATG4C, GDF1, LOC124904641,
SLC16A1, AC011498.3, MIR3665, DUSP8, UTP23, PPP1R26, ENSG00000271075, HIPK2, ENSG00000267154, AC093766.1, RPL7L1P21, TUBA1A, ENSG00000201308, CCDC196, RPL21P16, SLC9B2, ARRDC4, ENSG00000224195, RNU6-762P, ZFYVE16, ADAM17, ZNF140, UBE2D4, ENSG00000260404, NAIF1,
PPM1K-DT, AP006621.2, LINC01980, TRAJ31, H6PD, AC007953.1, TANK, MSH4, COX10, ENSG00000225193, MIR5702, BLK, ZNF790, LINC01365, AL360182.2, AC002480.1, ZNF691-DT, AL162412.1, ENSG00000278683, HNRNPMP2, PLAGL1, AL445493.2, PPP4R4, EMC1-AS1, NIT1,
ENSG00000226819, ENSG00000198106, SEPTIN7P1, API5, RTN4RL2, ENSG00000230555, LOC102467226, AP1G2, CNIH3, TARDBP, EPAS1, UNKL, UGT2B10, GPC5, ENSG00000255286, H4C4, PDLIM5, ENSG00000217746, ENSG00000248050, RNU6-824P, RGN, UQCRBP2, PPP2R5A, AC243312.1, RN7SL371P,
RN7SL30P, LAMA4, LOC124900414, ENSG00000278952, HLF, EFHC1, ENSG00000224162, CASP3, ENSG00000260806, USP47, ENSG00000237945, AL360268.1, ADPRH, CLPP, MT-ND5, SNRPA1, GAPLINC, RBMS1, ENSG00000267282, PTPRS, AC008906.2, LOC124900238, CHIC2, ENSG00000262636, ENSG00000279397,
CCDC102B, PTTG1, PTPN14, CHRM2, FREM1, ABCD4, SSTR5, AL357054.3, SVOPL, AC087257.1, CHUK, TTLL9, ENSG00000272916, DPY19L2P1, FOLR2, SPATA13, ENSG00000256984, ENSG00000259171, SNX1, DAP, SSTR2, AL161937.1, PDE1A, AOC4P, LINC00540,
ENSG00000228801, CYP2U1-AS1, LOC124903256, ANKRA2, SYNGR2, ENSG00000231344, AC011468.5, RN7SL432P, RABL6, MZB1, RNA5SP45, CEP350, CHCHD2P1, EXOC7, ENSG00000279114, METTL4, NPR3, RBM15, RPL36AL, SPSB3, MIR34AHG, CCHCR1, ACOT2, CDK10, DDX59,
CTSS, LOC124900193, MICOS10, MBOAT7, CEP43, RNU6-398P, PPP1R1C, PLEKHA3, ARHGAP9, KCNMB3, RPL27AP4, KCNS2, TNIP1, TENT5C-DT, ENSG00000279945, LINC01537, LINC00316, ENSG00000250190, GBP1P1, PTK7, AC104066.3, NOL7, APBB1, GET3, GATD1-DT,
RAB3D, DEPDC1, SCGB3A1, DPPA3, AL122023.1, ENSG00000256287, USP13, AC093702.1, EIF4G2, FAM193A, PCSK6, SNORD15A, ENSG00000260000, AC008406.2, LOC100128334, CTRB2, STARD3NL, RNU6-1208P, PPP3R1, DGKA, PPP1R11, UBR1, CLEC12A, ARL4C, AC016738.1,
ENSG00000282502, PKD1L1, SLC41A3-AS1, ENSG00000241146, ZNF383, MYO9A, RPS20P31, RGS3, AL357314.1, GSKIP, ENSG00000222788, CCDC144NL, WDR20, HAUS5, CD2BP2, TDP2, LILRB2, COPS7B, LIPC, LOC105374796, DPH2, CCND2, SLC26A8, SUGT1-DT, ENSG00000280069,
ENSG00000237263, ENSG00000280139, LUC7L3, PLK1, ENSG00000280607, COX5BP2, AC005332.2, TMPOP2, LACTB2, ENSG00000280571, SLC25A44, ATP6V0D1-DT, AL355483.1, AURKAIP1, ARFGAP2, ESRP1, TINCR, NDUFC1, INKA1, MARK2, CD82, PPP2R5CP, AL139120.1, FEZF1, MIR5704,
NSMCE1, LOC124906379, FUCA2, DNAJA2-DT, MXD4, ENSG00000236677, HLCS-AS1, COQ7-DT, IRF1, LINC02743, RANBP9, LINC01902, ERFL, COPS4, AC083806.2, ENSG00000258090, PDIA5, ENSG00000226054, ENSG00000270412, KPNA4, SLC29A2, KPNB1, OXSR1, NDC1, ENSG00000233684,
RBM14, SERPINB10, PDZK1, MEF2C-AS1, ENSG00000176659, ISG15, LOXL1-AS1, RNF40, ZNF480, NT5C, MARS2, AC008537.2, ENSG00000237645, ENSG00000235411, ENSG00000283445, CITED1, EIF4A1P6, RNU4-25P, RPL32P23, MIR4736, MED30, ENSG00000278275, ENSG00000273654, ENSG00000227803, ZFYVE28,
CYCSP23, OR51H2P, ENSG00000259602, ENSG00000259863, GRIN3B, CCDC39-AS1, UBA6-DT, LINC03007, AL359182.1, ENSG00000255966, ITPRIP, TTLL12, OR2AP1, TRAJ57, ENSG00000267744, HCRT, NACA, ZNF776, AL442067.1, AL590714.1, MIR640, CPEB2-DT, RN7SL111P, ENSG00000255606, ENSG00000224486,
GLYATL1, SCRN3, ENSG00000230571, ENSG00000225039, MAIP1, ORC5, HHLA2, CIRSR, SLC25A6, OBI1, NUFIP1, ENSG00000226440, GGT6, HES6, BCL9, SDK1-AS1, NFATC4, TNPO2, ARF4, NLRP4, ENSG00000230310, DYDC1, AC012676.3, ANKRD6, ENSG00000256943,
TNFAIP8, ENSG00000266950, AL512506.1, AL161421.1, SIRT3, C19orf67, BEND6, RBM27, SCARF1, KDM3A, PDCD2, AP003785.1, RPS6P8, LINC01775, ENGASE, ENSG00000274949, LOC124900352, ANKRD44, ENSG00000279877, TYK2, LOC105370061, FBXL17, ENSG00000251682, SOD2, IDNK,
ZNF233, HNRNPH2, CFAP97D1, TGDS, SMIM12, GRM8, ZNF271P, INPP4B, SAMSN1, ENSG00000273658, RIPK2, MARK3, DHDDS, LYRM7, PPARG, IL19, RNU6-189P, ZNF574, BRMS1L, PLXNB2, USP40, SNRNP48, LGALS9, ZNF107, ENSG00000226520,
AC090409.1, CDK5RAP2, ITM2A, ENSG00000277142, TBC1D5, SNRPD1, SPIRE1, TRAV36DV7, VTRNA1-1, NXT2, OR5BH1P, WDR47, RBAK, ENSG00000224984, NAE1, PAXBP1, AL365356.3, TXNDC12-AS1, AC015722.1, ENSG00000231544, FMO2, AC005288.1, RNY1P14, S100A5, NUB1,
RNF141, RAB5A, LINC02961, GPM6B, ITGA10, ENSG00000283270, ELOA-AS1, ENSG00000213483, RAB33A, ENSG00000234717, AL355297.2, PCIF1, ENSG00000280308, BRWD3, NICOL1, ALDH3A2, TMEM11-DT, ENSG00000270024, HOXC4, RNU6-317P, ENSG00000170919, PUSL1, RXFP4, AMZ1, ITGA2,
LINC02950, ENSG00000280249, BNIP3, ENSG00000270876, KCNIP1-AS1, RN7SKP50, LINC00347, ENSG00000262099, CCDC9B, RN7SL809P, AP1AR, RUBCN, COL8A1, DHX57, SLC35D4, ENSG00000237499, SSBP2, AC010336.2, LINC02991, GSX2, RBM12B, RPA2, HUS1, LOC107984010, ERMAP,
P2RY12, PPP2R5D, FAM32A, LOC124902888, MRPL15, POLA1, ENSG00000266978, SEC11C, SOCS2, ATG16L2, MILR1, ENSG00000265257, LINC00160, RANBP3-DT, NPTN, PIK3CD, RWDD3-DT, AL442125.1, ENSG00000234636, AFP, POU5F1B, HECA, CLN6, NECTIN3, FAM20C

Factor: CEBPA (CCAAT enhancer binding protein alpha)
